GOMF_OXIDOREDUCTASE_ACTIVITY_ACTING_ON_PAIRED_DONORS_WITH_INCORPORATION_OR_REDUCTION_OF_MOLECULAR_OXYGEN_NAD_P_H_AS_ONE_DONOR_AND_INCORPORATION_OF_ONE_ATOM_OF_OXYGEN
Mus musculus, MSigDB 2026.2.Mm, GO molecular function

oxidoreductase activity, acting on paired donors, with incorporation or reduction of molecular oxygen, NAD(P)H as one donor, and incorporation of one atom of oxygen

Exact source: GO:0016709

Members (49):
- Cyp4f15 (cytochrome P450, family 4, subfamily f, polypeptide 15)
- Fmo9 (flavin containing monooxygenase 9)
- Fmo2 (flavin containing monooxygenase 2)
- Cyp2d11 (cytochrome P450, family 2, subfamily d, polypeptide 11)
- Mical3 (microtubule associated monooxygenase, calponin and LIM domain containing 3)
- Nos3 (nitric oxide synthase 3, endothelial cell)
- Akr1cl (aldo-keto reductase family 1, member C-like)
- Akr1c19 (aldo-keto reductase family 1, member C19)
- Akr1c13 (aldo-keto reductase family 1, member C13)
- Cyp2b13 (cytochrome P450, family 2, subfamily b, polypeptide 13)
- Cyp2b9 (cytochrome P450, family 2, subfamily b, polypeptide 9)
- Akr1c20 (aldo-keto reductase family 1, member C20)
- Cyp2d9 (cytochrome P450, family 2, subfamily d, polypeptide 9)
- Fmo6 (flavin containing monooxygenase 6)
- Akr1c6 (aldo-keto reductase family 1, member C6)
- Fmo1 (flavin containing monooxygenase 1)
- Nos1 (nitric oxide synthase 1, neuronal)
- Cyp3a13 (cytochrome P450, family 3, subfamily a, polypeptide 13)
- Nos2 (nitric oxide synthase 2, inducible)
- Coq6 (coenzyme Q6 monooxygenase)
- Cyp2b19 (cytochrome P450, family 2, subfamily b, polypeptide 19)
- Fmo5 (flavin containing monooxygenase 5)
- Fmo4 (flavin containing monooxygenase 4)
- Fmo3 (flavin containing monooxygenase 3)
- Akr1c21 (aldo-keto reductase family 1, member C21)
- Cyp26b1 (cytochrome P450, family 26, subfamily b, polypeptide 1)
- Cyp2d40 (cytochrome P450, family 2, subfamily d, polypeptide 40)
- Akr1c12 (aldo-keto reductase family 1, member C12)
- Coq7 (demethyl-Q 7)
- Cyp2d10 (cytochrome P450, family 2, subfamily d, polypeptide 10)
- Gm4847 (predicted gene 4847)
- Cyp2d22 (cytochrome P450, family 2, subfamily d, polypeptide 22)
- Mical2 (microtubule associated monooxygenase, calponin and LIM domain containing 2)
- Cyp4x1 (cytochrome P450, family 4, subfamily x, polypeptide 1)
- Akr1c18 (aldo-keto reductase family 1, member C18)
- Cyp2b23 (cytochrome P450, family 2, subfamily b, polypeptide 23)
- Cyp26a1 (cytochrome P450, family 26, subfamily a, polypeptide 1)
- Cyp2d34 (cytochrome P450, family 2, subfamily d, polypeptide 34)
- Akr1c14 (aldo-keto reductase family 1, member C14)
- Cyp2b10 (cytochrome P450, family 2, subfamily b, polypeptide 10)
- Mical1 (microtubule associated monooxygenase, calponin and LIM domain containing 1)
- Kmo (kynurenine 3-monooxygenase)
- Cyp2d26 (cytochrome P450, family 2, subfamily d, polypeptide 26)
- Akr1d1 (aldo-keto reductase family 1, member D1)
- Cyp2d12 (cytochrome P450, family 2, subfamily d, polypeptide 12)
- Cyp4f14 (cytochrome P450, family 4, subfamily f, polypeptide 14)
- Cyp4f40 (cytochrome P450, family 4, subfamily f, polypeptide 40)
- Gm4846
- Cyp2e1 (cytochrome P450, family 2, subfamily e, polypeptide 1)
